GO term: symbiont-mediated migration across host transepithelium
Species: Candida tropicalis MYA-3404
Database: Gene Ontology annotations
Description: A process in which a symbiont moves from one side of an epithelium to the other within its host organism. The host is defined as the larger of the organisms involved in a symbiotic interaction.
Identifier: GO:0035756
Synonyms: migration in host through an epithelial cell layer; migration of symbiont within host by transepithelial trafficking; symbiont-mediated migration through host transepithelium; transepithelial migration of symbiont in host
Parent terms: is a symbiont-mediated migration across host tissue barrier
Aspect: biological process
Evidence codes: IEA electronic annotation

Genes annotated directly (1):
- CTRG_02113 (pepsin-like aspartic protease): acts upstream of or within, IEA
